protein import into mitochondrial matrix (GO:0030150)
Drosophila melanogaster, FlyEnrichr library GO Biological Process 2018

Set type: genes annotated to a Gene Ontology biological process

Genes (26):
- CG11779 (uncharacterized protein)
- tomboy20 (tomboy20)
- Tim17b (Translocase of the inner mitochondrial membrane 17b)
- CG1409 (uncharacterized protein)
- CG6878 (uncharacterized protein)
- Tom40 (Translocase of outer membrane 40)
- CG8531 (uncharacterized protein)
- Tim17b1 (Tim17b1)
- CG32727 (uncharacterized protein)
- Tim17a2 (Tim17a2)
- CG12379 (uncharacterized protein)
- CG4520 (uncharacterized protein)
- CG7382 (uncharacterized protein)
- Tim17b2 (Translocase inner membrane 17)
- CG8206 (uncharacterized protein)
- ttm50 (tiny tim 50)
- CG7394 (uncharacterized protein)
- Tim17a1 (Tim17a1)
- Tom20 (Translocase of outer membrane 20)
- CG1724 (uncharacterized protein)
- tomboy40 (tomboy40)
- Roe1 (Roe1)
- blp (black pearl)
- ttm3 (tiny tim 3)
- ttm2 (tiny tim 2)
- Tim23 (Translocase of inner mitochondrial membrane 23)
